Gene set: Polysyndactyly orofacial anomalies
Species: Homo sapiens
Database: Enrichr library Rare Diseases AutoRIF Gene Lists
Set type: genes associated with a disease
Resource: https://amp.pharm.mssm.edu/geneshot/

Genes (25):
ADAMTS20, ARHGAP35, BMP4, CHUK, CKAP4, CLPS, DHX34, FAS, FOXE1, FRAS1, FREM2, GRIP1, IFIT2, IKBKB, IRF6, MEIS3, NAPA, NPAS1, OTX2, PTGER4, RIPK4, SLC8A2, TFAP2A, TGFB3, TP63
